Organism: Xenopus laevis
Source: Alliance of Genome Resources disease annotations
Evidence codes: IEA electronic annotation

Associated genes (2):
- nhs.L (NHS actin remodeling regulator L homeolog): implicated via orthology, IEA based on NHS (Hsa)
- nhs.S (NHS actin remodeling regulator S homeolog): implicated via orthology, IEA based on NHS (Hsa)

Disease: cataract 40
A cataract that has material basis in mutation in the NHS gene on chromosome Xp22.
Identifier: DOID:0110272
Synonyms: CATARACT 40 WITH OR WITHOUT MICROCORNEA; cataract 40, X-linked; Cataract, total congenital with posterior sutural opacities in Heterozygotes; CCT; congenital cataract with microcornea or slight microphthalmia; CTRCT40
Parent terms: is a X-linked monogenic disease; is a microphthalmia; is a cataract
